Compounds and their targets, Probes & Drugs
Organism: Homo sapiens
Each line gives the genes, then the name.

KLK6 (inhibitor; biochemical pActivity 5.82; cellular pActivity 5.82) -> PMID24900446C5
KLK6 (inhibitor; covalent) -> PD193615
KLK7 (biochemical pActivity 4.24); KLK14 (biochemical pActivity 4.02) -> WAY-312005
KLK7 (biochemical pActivity 5.07) -> WAY-359824
KLK7 (biochemical pActivity 5.2) -> PD218886
KLK7 (biochemical pActivity 5.23) -> PD218592
KLK7 (biochemical pActivity 5.43) -> PD218829
KLK7 (biochemical pActivity 5.48) -> PD218997
KLK7 (biochemical pActivity 5.49) -> PD218764
KLK7 (biochemical pActivity 5.56) -> PD218698
KLK7 (biochemical pActivity 5.64) -> PD218729
KLK7 (biochemical pActivity 5.68); NPSR1 (biochemical pActivity 4.5); AMPC (biochemical pActivity 5.25) -> PD218714
KLK7 (biochemical pActivity 5.73) -> PD218460
KLK7 (biochemical pActivity 5.75) -> PD218741
KLK7 (biochemical pActivity 5.77) -> PD218830
KLK7 (biochemical pActivity 5.81) -> PD218402
KLK7 (biochemical pActivity 5.82) -> PD218485
KLK7 (biochemical pActivity 5.83) -> PD218548
KLK7 (biochemical pActivity 5.91) -> PD218651
KLK7 (biochemical pActivity 6.02) -> PD218589
KLK7 (biochemical pActivity 6.11) -> PD219001
KLK7 (biochemical pActivity 7.32); KLK14 (biochemical pActivity 7.0); KLK5 (biochemical pActivity 6.7) -> SXR-1096
KLK7 (covalent) -> PD169502
KLK7 (covalent) -> PD169503
KLK7 (covalent) -> PD169504
KLK7 (inhibitor; covalent); CMA1 (inhibitor; covalent) -> PD194154
KLK8 (inhibitor; biochemical pActivity 6.7); KLK6 (inhibitor; biochemical pActivity 8.6); KLK4 (inhibitor; biochemical pActivity 6.8) -> compound 32 [PMID: 31675166]
KLKB1 (biochemical pActivity 4.96); F10 (inhibitor; biochemical pActivity 7.38; drug target) -> Darexaban
KLKB1 (biochemical pActivity 6.82) -> PD129417
KLKB1 (biochemical pActivity 7.13) -> PD129418
KLKB1 (biochemical pActivity 7.6) -> berotralstat
KLKB1 (biochemical pActivity 7.64); F11 (inhibitor; biochemical pActivity 9.77); F2 (biochemical pActivity 4.68) -> FXIa inhibitor 3f
KLKB1 (biochemical pActivity 7.8) -> Plasma kallikrein-IN-4
KLKB1 (biochemical pActivity 8.05) -> Benzyl amine derivative 2
KLKB1 (biochemical pActivity 8.17) -> FENIRALSTAT
KLKB1 (biochemical pActivity 8.7) -> Benzyl amine derivative 1
KLKB1 (inhibitor; biochemical pActivity 8.22) -> sebetralstat
KLKB1 (inhibitor; biochemical pActivity 8.7; drug target); KNG1 (inhibitor); KLK2 (inhibitor) -> Avoralstat
KLRB1A (biochemical pActivity 5.65) -> N-ACETYLGLUCOSAMINE
KLRB1A (biochemical pActivity 6.7) -> N-acetylmannosamine
